GO term: dynein complex
Species: Caenorhabditis elegans
Database: Gene Ontology annotations
Description: Any of several large complexes that contain two or three dynein heavy chains and several light chains, and have microtubule motor activity.
Identifier: GO:0030286
Parent terms: is a microtubule associated complex; is a catalytic complex
Child terms with annotated genes: axonemal dynein complex (1); cytoplasmic dynein complex (17)
Aspect: cellular component
Evidence codes: IEA electronic annotation

Genes annotated directly: part of, IEA (10):
- dlc-4 (Dynein light chain)
- dlc-6 (Dynein light chain)
- dlc-3 (Dynein light chain)
- dlc-5 (Dynein light chain)
- dlc-1 (Dynein light chain 1, cytoplasmic)
- dlc-2 (putative dynein light chain 2, cytoplasmic)
- lis-1 (Lissencephaly-1 homolog)
- che-3 (Cytoplasmic dynein 2 heavy chain 1)
- dhc-1 (Dynein heavy chain, cytoplasmic)
- dhc-3 (Dynein Heavy Chain)

Further genes annotated to more specific terms (8):
dyrb-1, dli-1, wdr-60, dylt-1, dyci-1, xbx-1, dylt-3, dylt-2
